Gene set: Extracellular region (part 2 of 2)
Species: Homo sapiens
Database: Enrichr library Jensen COMPARTMENTS
Set type: proteins located in a subcellular compartment
Resource: http://compartments.jensenlab.org/

Genes, continued:
KRT13, KRT14, KRT15, KRT16, KRT17, KRT18, KRT19, KRT2, KRT24, KRT25, KRT26, KRT27, KRT28, KRT3, KRT31, KRT32, KRT33A, KRT33B, KRT34, KRT35, KRT36, KRT37, KRT38, KRT5, KRT6A,
KRT6B, KRT6C, KRT7, KRT71, KRT72, KRT73, KRT74, KRT75, KRT76, KRT77, KRT78, KRT79, KRT8, KRT81, KRT83, KRT84, KRT85, KRT86, KRT9, KRTDAP, LACRT, LAD1, LAIR1, LAIR2, LALBA,
LAMA1, LAMA2, LAMA3, LAMA4, LAMA5, LAMB1, LAMB2, LAMB3, LAMB4, LAMC1, LAMC2, LAMC3, LAMP1, LAMP2, LAMTOR1, LAMTOR2, LAMTOR3, LANCL1, LAP3, LASP1, LAT2, LBP, LCAT, LCK, LCN1,
LCN10, LCN12, LCN15, LCN2, LCN6, LCN8, LCN9, LCP1, LDHA, LDHAL6A, LDHB, LDHC, LDLR, LEAP2, LECT2, LEFTY1, LEFTY2, LEP, LEPR, LFNG, LGALS1, LGALS3, LGALS3BP, LGALS4, LGALS7,
LGALS7B, LGALS8, LGALS9, LGI1, LGI2, LGI3, LGI4, LGMN, LHB, LIF, LIFR, LILRA2, LILRA3, LILRA5, LILRB1, LILRB2, LILRB4, LIME1, LIN7A, LIN7C, LINC02691, LINC02873, LINC03122, LIPA, LIPC,
LIPF, LIPG, LIPH, LIPI, LIPK, LIPM, LIPN, LMAN1, LMAN2, LMCD1, LMNA, LNPEP, LOC101060166, LOC101060440, LOC152586, LOC643669, LOC81691, LOX, LOXL1, LOXL2, LOXL3, LOXL4, LPA, LPL, LPO,
LRCH3, LRG1, LRIG3, LRP2, LRP6, LRP8, LRPAP1, LRRC15, LRRC17, LRRC26, LRRC4C, LRRC57, LRRK2, LRRN4, LSM6, LSP1, LSR, LTA, LTA4H, LTB, LTBP1, LTBP2, LTBP3, LTBP4, LTF,
LUM, LUZP1, LUZP2, LXN, LY6G5B, LY6G5C, LY6K, LY75, LY86, LY96, LYG1, LYG2, LYN, LYNX1, LYPD1, LYPD2, LYPD3, LYPD6, LYPD8, LYPLA1, LYPLA2, LYPLAL1, LYRM1, LYVE1, LYZ,
LYZL1, LYZL2, LYZL4, LYZL6, MACROH2A1, MACROH2A2, MAGEF1, MAMDC2, MAN1A1, MAN1A2, MAN1B1, MAN1C1, MAN2A1, MAN2B1, MAN2B2, MANF, MAOB, MAP2K1, MAP2K2, MAP4, MAPK1, MAPK14, MAPK15, MAPK3, MAPKAPK2,
MARCKS, MARCKSL1, MARK3, MARS1, MASP1, MASP2, MAT2B, MATN1, MATN2, MATN3, MATN4, MB, MBD5, MBL2, MBLAC2, MBLAC2P, MCAM, MCF2, MCF2L, MDGA1, MDH1, MDH2, MDK, MDP1, MDS2,
MECP2, MEGF6, MEGF8, MEGF9, MELTF, MEP1A, MEP1B, MEPE, MERTK, MESP2, MEST, MET, METRN, METRNL, METTL24, MFAP1, MFAP2, MFAP3, MFAP4, MFAP5, MFGE8, MFNG, MGAM, MGAT1, MGAT4A,
MGAT5, MGP, MGRN1, MGST3, MIA, MID2, MIEN1, MIF, MINDY1, MINK1, MINPP1, MIOX, MISO1, MITD1, MLLT3, MLN, MLPH, MME, MMEL1, MMP1, MMP10, MMP11, MMP13, MMP14, MMP15,
MMP16, MMP17, MMP19, MMP2, MMP20, MMP21, MMP23B, MMP24, MMP25, MMP26, MMP27, MMP28, MMP3, MMP7, MMP8, MMP9, MMRN1, MMRN2, MNDA, MNMIP1, MOB1A, MOB1B, MOCS2, MOGS, MON2,
MOV10, MPDU1, MPHOSPH8, MPI, MPO, MPST, MR1, MRAS, MRGPRD, MRGPRF, MROH7, MRPL18, MS4A1, MSLN, MSMB, MSMP, MSN, MSR1, MSRA, MST1, MST1L, MSTN, MT-ATP6, MT-CO2, MT3,
MTAP, MTARC2, MTCH2, MTCL1, MTCL2, MTCL3, MTHFD1, MTHFD2, MTM1, MTMR11, MTMR2, MTMR4, MTNAP1, MTPN, MTRNR2L1, MTRNR2L10, MTRNR2L2, MTRNR2L3, MTRNR2L4, MTRNR2L5, MTRNR2L7, MTRNR2L8, MTUS1, MUC1, MUC13,
MUC15, MUC16, MUC17, MUC19, MUC2, MUC20, MUC21, MUC3A, MUC4, MUC5AC, MUC5B, MUC6, MUC7, MUCL1, MVB12A, MVB12B, MVK, MVP, MXRA5, MXRA8, MYADM, MYDGF, MYG1, MYH10, MYH11,
MYH13, MYH14, MYH3, MYH9, MYL12A, MYL12B, MYL6, MYL6B, MYLK, MYLK4, MYO15A, MYO1B, MYO1C, MYO1D, MYO1E, MYO1G, MYO5A, MYO5B, MYO5C, MYO6, MYO7B, MYOC, MYOF, MZB1, N4BP2L2,
NAA16, NAA50, NAAA, NACA, NAGA, NAGK, NAGLU, NAIP, NAMPT, NANS, NAPA, NAPB, NAPEPLD, NAPG, NAPRT, NAPSA, NARS1, NAT8, NAXE, NBL1, NBR1, NCALD, NCAM1, NCAN, NCCRP1,
NCKAP1, NCKAP1L, NCOA3, NCOA5, NCS1, NCSTN, NDFIP1, NDNF, NDP, NDRG1, NDRG2, NDRG3, NDUFA13, NDUFAF7, NDUFB1, NDUFB10, NDUFB3, NDUFB4, NDUFB9, NEB, NEBL, NECTIN1, NECTIN2, NECTIN4, NEDD4,
NEDD4L, NEDD8, NEGR1, NELL1, NELL2, NENF, NES, NETO1, NEU1, NFASC, NGF, NGFR, NGRN, NHERF1, NHERF2, NHLRC3, NIBAN1, NIBAN2, NICOL1, NID1, NID2, NIPBL, NIT1, NIT2, NKX6-1,
NLRP3, NLRP4, NMB, NME1, NME1-NME2, NME2, NME3, NMS, NMU, NODAL, NOG, NOTCH1, NOTCH2, NOTCH2NLA, NOTCH3, NOTCH4, NOTUM, NOX3, NPAP1, NPB, NPC1, NPC2, NPEPPS, NPFF, NPHS1,
NPHS2, NPIPB15, NPIPB7, NPNT, NPPA, NPPB, NPPC, NPR3, NPS, NPTX2, NPVF, NPW, NPY, NQO1, NQO2, NR2C2AP, NRAS, NRCAM, NRF1, NRG1, NRG2, NRG3, NRG4, NRN1L, NRP1,
NRP2, NRTN, NSF, NT5C, NT5E, NTF3, NTF4, NTN1, NTN3, NTN4, NTN5, NTPCR, NTS, NUBP1, NUCB1, NUCB2, NUCLEOLIN, NUDCD2, NUDT1, NUDT14, NUDT3, NUDT5, NUDT9, NUMA1, NUTF2,
NXPE1, NXPE3, NXPE4, NXPH1, NXPH2, NXPH3, NXPH4, NYX, OAF, OAS1, OAS3, OAZ3, OBP2A, OBP2B, OC90, OCRL, ODAM, ODAPH, OGFOD3, OGN, OLA1, OLFM1, OLFM2, OLFM3, OLFM4,
OLFML1, OLFML2A, OLFML2B, OLFML3, OLR1, OMD, OOSP1, OOSP2, OPCML, OPRPN, OPTC, OR11L1, ORM1, ORM2, OSBPL1A, OSCAR, OSM, OSTF1, OSTN, OTOA, OTOG, OTOGL, OTOL1, OTOP1, OTOR,
OTOS, OTUB1, OVCH1, OVGP1, OXSR1, OXT, P2RX4, P3H1, P3H2, P4HB, PA2G4, PABPC1, PABPC1L, PABPC1L2A, PABPC1L2B, PABPC3, PACSIN2, PACSIN3, PADI1, PADI2, PAEP, PAFAH1B1, PAFAH1B2, PAFAH1B3, PAH,
PAICS, PALS1, PALS2, PAM, PAMR1, PAPLN, PAPPA, PAPPA2, PARD6B, PARK7, PARP4, PATE1, PATE2, PATE3, PATE4, PATJ, PAXX, PBLD, PCBD1, PCBP1, PCBP2, PCBP3, PCDH11X, PCDH12, PCDH15,
PCDHA1, PCDHA10, PCDHA6, PCDHGC3, PCDHGC5, PCIF1, PCK1, PCK2, PCLO, PCMT1, PCNA, PCOLCE, PCOLCE2, PCSK1, PCSK1N, PCSK2, PCSK4, PCSK5, PCSK6, PCSK9, PCYOX1, PCYOX1L, PDCD10, PDCD1LG2, PDCD2,
PDCD5, PDCD6, PDCD6IP, PDE4C, PDE8A, PDGFA, PDGFB, PDGFC, PDGFD, PDGFRB, PDGFRL, PDHB, PDIA3, PDIA6, PDLIM2, PDXK, PDXP, PDYN, PDZD11, PDZD2, PDZD7, PDZK1, PDZK1IP1, PEBP1, PEBP4,
PEF1, PENK, PEPD, PEX1, PEX11B, PF4, PF4V1, PFAS, PFDN2, PFKL, PFKM, PFKP, PFN1, PFN2, PGA3, PGA4, PGA5, PGAM1, PGAM2, PGAM4, PGAP6, PGC, PGD, PGF, PGK1,
PGK2, PGLS, PGLYRP1, PGLYRP2, PGLYRP3, PGLYRP4, PGM1, PGM2, PGRMC1, PHB1, PHB2, PHGDH, PHIP, PHLDA3, PHOSPHO1, PHPT1, PI15, PI16, PI3, PI4KA, PIBF1, PIGR, PIK3C2A, PIK3CB, PIK3IP1,
PILRA, PIN4, PINLYP, PIP, PIP4K2C, PITPNA, PITPNB, PKD1, PKD1L1-AS1, PKD2, PKDCC, PKHD1, PKHD1L1, PKLR, PKM, PKP1, PLA1A, PLA2G10, PLA2G12A, PLA2G12B, PLA2G15, PLA2G1B, PLA2G2A, PLA2G2C, PLA2G2D,
PLA2G2E, PLA2G2F, PLA2G3, PLA2G4B, PLA2G5, PLA2G6, PLA2G7, PLA2R1, PLAA, PLAC1, PLAC9, PLAT, PLAU, PLAUR, PLBD1, PLBD2, PLCB1, PLCD1, PLCG2, PLD3, PLEC, PLEK, PLEKHA1, PLEKHA7, PLEKHH3,
PLG, PLGLB1, PLGLB2, PLIN2, PLLP, PLOD1, PLOD2, PLOD3, PLP2, PLPBP, PLPP1, PLPP3, PLS1, PLSCR1, PLSCR4, PLTP, PLVAP, PLXDC1, PLXDC2, PLXNA1, PLXNB1, PLXNB2, PM20D1, PM20D2, PMCH,
PMEL, PMM2, PMP2, PMPCA, PMVK, PNLIP, PNLIPRP1, PNLIPRP3, PNOC, PNP, PNPO, PODN, PODNL1, PODXL, POFUT4, POGLUT1, POLG, POLG2, POMC, POMZP3, PON1, PON2, PON3, POP1, POSTN,
POTEE, POTEF, POTEI, POTEJ, PPA1, PPA2, PPBP, PPCS, PPFIA2, PPFIA3, PPFIBP2, PPIA, PPIAL4A, PPIAL4C, PPIB, PPIC, PPIL1, PPL, PPM1L, PPP1CA, PPP1CB, PPP1R13L, PPP1R1A, PPP1R7, PPP2CA,
PPP2CB, PPP2R1A, PPP2R1B, PPP3CC, PPT1, PPT2, PPY, PRADC1, PRAP1, PRB1, PRB2, PRB4, PRCP, PRDX1, PRDX2, PRDX3, PRDX4, PRDX5, PRDX6, PRELP, PRF1, PRG2, PRG3, PRG4, PRH1,
PRH2, PRKACA, PRKACB, PRKAG1, PRKAG2, PRKAG3, PRKAR2A, PRKAR2B, PRKCA, PRKCB, PRKCD, PRKCH, PRKCI, PRKCZ, PRKDC, PRKRIP1, PRL, PRLH, PRLR, PRNP, PRNT, PROC, PROCR, PROK1, PROK2,
PROM1, PROM2, PROS1, PROZ, PRPH, PRPS2, PRR27, PRR4, PRRC2A, PRRG1, PRRG2, PRRG3, PRRG4, PRSS1, PRSS12, PRSS22, PRSS23, PRSS27, PRSS3, PRSS33, PRSS35, PRSS36, PRSS37, PRSS38, PRSS42P,
PRSS48, PRSS53, PRSS54, PRSS57, PRSS58, PRSS8, PRTG, PRTN3, PRXL2A, PRXL2B, PSAP, PSAPL1, PSAT1, PSCA, PSG1, PSG11, PSG2, PSG3, PSG4, PSG5, PSG6, PSG8, PSG9, PSMA1, PSMA2,
PSMA3, PSMA4, PSMA5, PSMA6, PSMA7, PSMA8, PSMB1, PSMB2, PSMB3, PSMB4, PSMB5, PSMB6, PSMB7, PSMB8, PSMB9, PSMC5, PSMC6, PSMD1, PSMD11, PSMD12, PSMD13, PSMD14, PSMD2, PSMD3, PSMD6,
PSMD7, PSMD8, PSME1, PSME2, PSORS1C2, PSPN, PTBP1, PTEN, PTER, PTGDS, PTGES3, PTGFR, PTGIS, PTGR1, PTGR2, PTGS1, PTH, PTH1R, PTH2, PTHLH, PTMA, PTN, PTP4A1, PTP4A2, PTPA,
PTPN13, PTPN23, PTPN6, PTPRA, PTPRC, PTPRD, PTPRF, PTPRG, PTPRJ, PTPRO, PTPRR, PTPRS, PTPRZ1, PTRHD1, PTTG1IP, PTX3, PTX4, PUDP, PVALB, PVR, PWWP3B, PXDN, PXDNL, PYGB, PYGL,
PYGM, PYY, PZP, QDPR, QPCT, QPRT, QRFP, QSOX1, QSOX2, R3HDML, RAB10, RAB11A, RAB11B, RAB11FIP3, RAB11FIP4, RAB13, RAB14, RAB15, RAB17, RAB18, RAB19, RAB1A, RAB1B, RAB21, RAB22A,
RAB23, RAB25, RAB27A, RAB27B, RAB29, RAB2A, RAB2B, RAB33B, RAB34, RAB35, RAB3A, RAB3B, RAB3D, RAB3GAP1, RAB43, RAB4A, RAB5A, RAB5B, RAB5C, RAB6A, RAB7A, RAB8A, RAB8B, RAB9A, RAC1,
RAC2, RAC3, RACGAP1, RACK1, RAET1E, RAET1G, RALA, RALB, RALGAPA2, RAMP1, RAN, RAP1A, RAP1B, RAP1GDS1, RAP2A, RAP2B, RAP2C, RAPGEF3, RARRES1, RARRES2, RARS1, RASAL3, RASSF9, RBBP8NL, RBBP9,
RBKS, RBL2, RBM44, RBMX, RBP3, RBP4, RBP5, RBSN, RDX, REEP2, REEP5, REG1A, REG1B, REG3A, REG3G, REG4, RELL2, RELN, RELT, REN, RENBP, RESP18, RETN, RETNLB, RFC1,
RFNG, RFTN1, RFXANK, RGMA, RGN, RHCG, RHEB, RHOA, RHOB, RHOBTB3, RHOC, RHOF, RHOG, RHOJ, RHOQ, RHOT2, RIDA, RILPL2, RIMS2, RIPOR1, RLN1, RLN2, RLN3, RNASE1, RNASE10,
RNASE11, RNASE12, RNASE12P, RNASE13, RNASE2, RNASE3, RNASE4, RNASE6, RNASE7, RNASE8, RNASE9, RNASET2, RND3, RNF11, RNF149, RNH1, RNLS, RNPEP, ROBO2, ROBO4, RP1L1, RP2, RPE, RPL10A, RPL11,
RPL12, RPL14, RPL15, RPL22, RPL23, RPL23A, RPL24, RPL26, RPL26L1, RPL27, RPL28, RPL3, RPL30, RPL31, RPL34, RPL35A, RPL37A, RPL39, RPL4, RPL5, RPL7, RPL7A, RPL9, RPLP0, RPLP1,
RPLP2, RPN1, RPS10, RPS11, RPS13, RPS14, RPS15A, RPS16, RPS17, RPS18, RPS19, RPS2, RPS20, RPS25, RPS26, RPS27A, RPS28, RPS29, RPS3, RPS3A, RPS4X, RPS5, RPS7, RPS8, RPS9,
RPSA, RPTN, RRAS, RRAS2, RREB1, RRM1, RRM2B, RS1, RSPO1, RSPO2, RSPO3, RSPO4, RSPRY1, RSU1, RTBDN, RTN3, RTN4, RTN4R, RTN4RL1, RTN4RL2, RUSC2, RUVBL1, RUVBL2, RYR1, RYR2,
S100A10, S100A11, S100A12, S100A13, S100A14, S100A16, S100A4, S100A6, S100A7, S100A8, S100A9, S100B, S100P, S1PR3, SAA1, SAA2, SAA4, SAAL1, SAFB2, SAMD1, SAMM50, SAR1A, SARS1, SAT2, SBSN,
SBSPON, SCAMP2, SCAMP3, SCARB1, SCARB2, SCEL, SCG2, SCG3, SCG5, SCGB1A1, SCGB1C1, SCGB1D1, SCGB1D2, SCGB1D4, SCGB2A1, SCGB2B2, SCGB3A1, SCGB3A2, SCGN, SCIN, SCLT1, SCN10A, SCN11A, SCN1B, SCNN1A,
SCNN1B, SCNN1G, SCP2, SCPEP1, SCRG1, SCRIB, SCRN2, SCT, SCUBE1, SCUBE2, SCUBE3, SDC1, SDC4, SDCBP, SDCBP2, SDF2, SDF4, SDHB, SDK1, SDSL, SEC11A, SEC13, SEC14L2, SEC14L3, SECTM1,
SELE, SELENBP1, SELENOF, SELENOP, SELENOS, SELP, SEMA3A, SEMA3C, SEMA3D, SEMA3E, SEMA3F, SEMA3G, SEMA4A, SEMA4B, SEMA4C, SEMA4D, SEMA4F, SEMA4G, SEMA5A, SEMG1, SEMG2, SEPTIN11, SEPTIN2, SEPTIN7, SERAC1,
SERBP1, SERINC1, SERINC2, SERINC5, SERPINA1, SERPINA10, SERPINA11, SERPINA12, SERPINA3, SERPINA4, SERPINA5, SERPINA6, SERPINA7, SERPINA9, SERPINB1, SERPINB10, SERPINB12, SERPINB13, SERPINB2, SERPINB3, SERPINB4, SERPINB5, SERPINB6, SERPINB7, SERPINB8,
SERPINB9, SERPINC1, SERPIND1, SERPINE1, SERPINE2, SERPINE3, SERPINF1, SERPINF2, SERPING1, SERPINH1, SERPINI1, SERPINI2, SEZ6, SFN, SFPQ, SFRP1, SFRP2, SFRP4, SFRP5, SFT2D2, SFTA2, SFTA3, SFTPA1, SFTPA2, SFTPB,
SFTPC, SFTPD, SGSH, SH3BGRL, SH3BGRL2, SH3BGRL3, SH3BP4, SH3GL2, SH3GL3, SH3GLB1, SHBG, SHH, SHISA5, SHMT1, SHMT2, SHROOM2, SI, SIAE, SIGLEC1, SIGLEC10, SIGLEC6, SIL1, SIN3A, SIPA1L3, SIRPA,
SIRPB1, SIRPD, SIT1, SKP1, SLAMF1, SLAMF6, SLC12A1, SLC12A2, SLC12A3, SLC12A9, SLC13A2, SLC13A3, SLC15A2, SLC16A1, SLC1A1, SLC1A3, SLC1A4, SLC1A5, SLC20A2, SLC22A11, SLC22A12, SLC22A13, SLC22A2, SLC22A5, SLC22A6,
SLC22A8, SLC23A1, SLC25A1, SLC25A25, SLC25A3, SLC25A5, SLC25A6, SLC26A11, SLC26A2, SLC26A4, SLC26A9, SLC27A2, SLC2A1, SLC2A3, SLC2A4, SLC2A5, SLC30A7, SLC35F6, SLC36A2, SLC37A2, SLC38A1, SLC39A12, SLC39A4, SLC39A5, SLC3A1,
SLC3A2, SLC44A1, SLC44A2, SLC44A4, SLC46A3, SLC4A1, SLC4A4, SLC5A1, SLC5A10, SLC5A12, SLC5A2, SLC5A5, SLC5A8, SLC5A9, SLC6A13, SLC6A14, SLC6A19, SLC7A5, SLC7A8, SLC9A1, SLC9A3, SLCO4C1, SLF2, SLIT1, SLIT2,
SLIT3, SLK, SLPI, SLURP1, SMARCA4, SMC2, SMC3, SMIM1, SMIM24, SMIM29, SMIM43, SMO, SMOC1, SMOC2, SMPD1, SMPDL3A, SMPDL3B, SMR3A, SMR3B, SMS, SMURF1, SNAP23, SNCA, SNCG, SND1,
SNED1, SNF8, SNRNP25, SNRPB, SNRPD2, SNRPD3, SNRPE, SNTB2, SNUPN, SNX12, SNX18, SNX2, SNX29, SNX3, SNX9, SOD1, SOD2, SOD3, SOFU1, SORD, SORL1, SOST, SOSTDC1, SP4, SPACA3,
SPACA5, SPACA5B, SPACA7, SPAG11A, SPAG11B, SPAG9, SPARC, SPARCL1, SPAST, SPATA20, SPATA31H1, SPATA6, SPEN, SPG11, SPHKAP, SPINK1, SPINK13, SPINK14, SPINK2, SPINK4, SPINK5, SPINK6, SPINK7, SPINK8, SPINK9,
SPINT1, SPINT2, SPINT3, SPINT4, SPMIP8, SPN, SPOCK1, SPOCK2, SPOCK3, SPON2, SPP1, SPP2, SPPL2A, SPR, SPRING1, SPRR1B, SPRR3, SPTAN1, SPTBN1, SPTBN2, SPTBN4, SPTBN5, SPX, SQSTM1, SRA1,
SRC, SRGN, SRI, SRP14, SRP9, SRPRA, SRPX2, SRSF1, SRSF2, SRSF7, SSBP1, SSBP3-AS1, SSC4D, SSC5D, SSH2, SSR4, SST, ST13, ST14, ST3GAL1, ST3GAL2, ST3GAL3, ST3GAL4, ST3GAL6, ST6GAL1,
STAG3, STAMBP, STATH, STAU1, STC1, STC2, STEAP4, STK10, STK11, STK24, STK25, STK26, STMN1, STOM, STRIP1, STUB1, STX12, STX1A, STX2, STX3, STX4, STX7, STXBP1, STXBP2, STXBP3,
STXBP4, SUB1, SUCLA2, SUCLG1, SUCNR1, SULF1, SULF2, SULT1C2, SULT2B1, SUMO3, SUSD2, SUSD4, SVBP, SVEP1, SVIP, SYAP1, SYNE2, SYNGR2, SYPL1, SYT7, SYTL1, SZT2, TAB3, TAC1, TAC3,
TAC4, TACSTD2, TAF1B, TAF6L, TAFA1, TAFA3, TAFA4, TAFA5, TAGLN2, TALDO1, TAOK1, TARS1, TAX1BP1, TAX1BP3, TBC1D10A, TBC1D15, TBC1D21, TBC1D4, TBCA, TCN1, TCN2, TCP1, TCTN1, TCTN3, TDP2,
TECTA, TECTB, TEK, TEKT3, TEKTL1, TENM1, TEX14, TEX264, TF, TFF1, TFF2, TFF3, TFG, TFIP11, TFPI, TFPI2, TFRC, TG, TGFA, TGFB1, TGFB2, TGFB3, TGFBI, TGFBR3, TGM1,
TGM2, TGM3, TGM4, TGS1, THAP11, THBD, THBS1, THBS2, THBS3, THBS4, THEM6, THNSL2, THOC1, THPO, THRAP3, THRB, THSD1, THSD4, THSD7A, THY1, TIAL1, TIAM2, TIMM8B, TIMP1, TIMP2,
TIMP3, TIMP4, TINAG, TINAGL1, TIRAP, TKFC, TKT, TLE2, TLL1, TLL2, TLN1, TLR9, TM7SF3, TM9SF2, TMBIM1, TMC4, TMC5, TMC6, TMC8, TMED10, TMED4, TMED7, TMED9, TMEFF2, TMEM106A,
TMEM106B, TMEM109, TMEM132A, TMEM192, TMEM205, TMEM25, TMEM256, TMEM33, TMEM38A, TMEM52B, TMEM59, TMEM63A, TMIGD2, TMPRSS11A, TMPRSS11B, TMPRSS11D, TMPRSS11E, TMPRSS11F, TMPRSS13, TMPRSS2, TMPRSS6, TMSB4X, TMT1A, TNC, TNF,
TNFAIP2, TNFAIP3, TNFAIP6, TNFRSF11B, TNFRSF18, TNFRSF1A, TNFRSF1B, TNFRSF25, TNFRSF6B, TNFRSF8, TNFRSF9, TNFSF10, TNFSF11, TNFSF12, TNFSF13, TNFSF13B, TNFSF14, TNFSF15, TNFSF18, TNFSF4, TNFSF8, TNFSF9, TNIK, TNN, TNPO1,
TNR, TNXB, TOLLIP, TOM1, TOM1L1, TOM1L2, TOMM20, TOMM40, TOMM70, TOR1A, TOR1B, TOR2A, TOR3A, TP53I3, TPI1, TPM3, TPM4, TPMT, TPO, TPP1, TPPP3, TPRG1L, TPSAB1, TPSD1, TPST2,
TPT1, TRABD2B, TRAP1, TREH, TREM1, TREM2, TREML4, TRH, TRHDE, TRIM23, TRIM36, TRIM45, TRIP10, TRMT10A, TRMT112, TRPV6, TSG101, TSHB, TSKU, TSLIG1, TSLP, TSPAN1, TSPAN15, TSPAN3, TSPAN6,
TSPAN8, TSPEAR, TSPO, TST, TTBK2, TTC38, TTN, TTR, TTYH3, TUB, TUBA1A, TUBA1B, TUBA4A, TUBB, TUBB1, TUBB2A, TUBB3, TUBB4A, TUBB4B, TUBB6, TUBB8, TUBGCP6, TUFM, TUFT1, TULP1,
TULP2, TULP3, TUT1, TUT4, TWF2, TWSG1, TXLNA, TXN, TXNDC16, TXNDC17, TXNDC5, TXNDC8, TXNL1, TXNRD1, TYK2, UACA, UBA1, UBA52, UBAC1, UBASH3A, UBB, UBC, UBE2D2, UBE2D3, UBE2G1,
UBE2K, UBE2L3, UBE2M, UBE2N, UBE2NL, UBE2V1, UBE2V2, UBL3, UBN2, UBXN6, UCHL1, UCHL3, UCMA, UCN, UCN2, UCN3, UEVLD, UFC1, UFM1, UFSP1, UGDH, UGGT1, UGP2, UGT1A6, UGT1A9,
UGT2B7, ULBP2, UMOD, UMODL1, UNC119, UPB1, UPK1A, UPK1B, UPK2, UPK3A, UPK3B, UQCC6, UQCR10, UQCRC2, URM1, USB1, USH2A, USP14, USPL1, UTP11, UTRN, UTS2, UTS2B, UXS1, VAMP2,
VAMP5, VAMP7, VAMP8, VASH1, VASH2, VASN, VASP, VAT1, VAV3, VCAM1, VCAN, VCL, VCP, VDAC1, VDAC2, VDAC3, VEGFA, VEGFB, VEGFC, VEGFD, VGF, VIL1, VIM, VIP, VIT,
VLDLR, VMO1, VNN1, VNN3P, VPREB1, VPREB3, VPS13C, VPS13D, VPS25, VPS26A, VPS28, VPS29, VPS35, VPS36, VPS37B, VPS37C, VPS37D, VPS4A, VPS4B, VPS50, VSIG4, VSTM1, VSTM2A, VSTM2L, VSTM4,
VTA1, VTN, VWA1, VWA2, VWA3A, VWA5B1, VWA7, VWA8, VWC2, VWC2L, VWCE, VWDE, VWF, WARS1, WAS, WASF2, WASF3, WASL, WDR1, WFDC1, WFDC10A, WFDC10B, WFDC11, WFDC12, WFDC13,
WFDC2, WFDC3, WFDC5, WFDC6, WFDC8, WFDC9, WFIKKN1, WFIKKN2, WIF1, WIZ, WLS, WNT1, WNT10A, WNT10B, WNT11, WNT16, WNT2, WNT2B, WNT3, WNT3A, WNT4, WNT5A, WNT5B, WNT6, WNT7A,
WNT7B, WNT8A, WNT8B, WNT9A, WNT9B, WWP1, WWP2, XCL1, XCL2, XDH, XPA, XPC, XPNPEP1, XPNPEP2, XPNPEP3, XYLB, XYLT1, YARS1, YBX1, YES1, YKT6, YWHAB, YWHAE, YWHAG, YWHAH,
YWHAQ, YWHAZ, ZBTB18, ZBTB38, ZDHHC1, ZDHHC15, ZFC3H1, ZG16, ZG16B, ZMPSTE24, ZNF114, ZNF177, ZNF22-AS1, ZNF420, ZNF445, ZNF446, ZNF486, ZNF649, ZNF711, ZNF763, ZNHIT6, ZP1, ZP2, ZP3, ZP4,
ZPBP, ZPBP2, ZSCAN23, ZSWIM5
